Organism: Candidozyma auris
Source: Gene Ontology annotations
Aspect: biological process
Evidence codes: IGI genetic interaction; IMP mutant phenotype

Genes annotated directly (2):
- IFF4109: acts upstream of or within, IGI with CGD:CAL0000216887 PMID:37769084
- SCF1: acts upstream of or within, IMP PMID:37769084

GO term: single-species biofilm formation
A process in which planktonically growing microorganisms of the same species grow at a liquid-air interface or on a solid substrate under the flow of a liquid and produce extracellular polymers that facilitate matrix formation, resulting in a change in the organisms' growth rate and gene transcription.
Identifier: GO:0044010
Parent terms: is a biofilm formation; is a biological process involved in intraspecies interaction between organisms
